GO term: cell motility
Species: Pseudomonas aeruginosa PAO1
Database: Gene Ontology annotations
Description: Any process involved in the controlled self-propelled movement of a cell that results in translocation of the cell from one place to another.
Identifier: GO:0048870
Synonyms: cell locomotion; movement of a cell
Parent terms: is a cellular process
Child terms with annotated genes: cilium or flagellum-dependent cell motility (53); cell migration (1); type IV pilus-dependent motility (25); cell swimming (7)
Aspect: biological process
Evidence codes: IDA direct assay; IMP mutant phenotype

Genes annotated directly (4):
- pilB (type 4 fimbrial biogenesis protein PilB): involved in, IMP PMID:25049409
- estA (esterase): involved in, IMP PMID:17631636
- PA0327 (hypothetical protein): involved in, IMP (part of response to calcium ion) PMID:26755627
- PA0328 (hypothetical protein): involved in, IDA PMID:22927813

Further genes annotated to more specific terms (69):
algR, amrZ, ccmC, ccmF, cheZ, clpP1, dnaK, fimU, flgB, flgC, flgE, flgF, flgG, flgH, flgI, flgJ, flgL, fliC, fliD, fliE, fliF, fliG, fliI, fliJ, fliM,
fliN, fliP, lasB, lon, motA, motB, motC, motD, PA0428, PA1095, PA1242, PA1441, PA1442, PA3350, PA4332, PA4857, PA5208, PA5233, pfpI, phoB, phoU, pilA, pilE, pilF, pilM,
pilN, pilO, pilP, pilT, pilU, pilV, pilW, pilX, pilY1, pilY2, ppx, pscQ, pscR, purN, pvdQ, tonB, typA, waaL, xcpU
